Gene list: GOCC_CILIARY_MEMBRANE
Species: Homo sapiens
Database: MSigDB 2026.2.Hs, GO cellular component
Description: ciliary membrane
Exact source: GO:0060170

Members (104):
- EPS15 (epidermal growth factor receptor pathway substrate 15)
- OPN1MW3 (opsin 1, medium wave sensitive 3)
- GNB5 (G protein subunit beta 5)
- PROM2 (prominin 2)
- OPN1SW (opsin 1, short wave sensitive)
- GPR157 (G protein-coupled receptor 157)
- SCNN1A (sodium channel epithelial 1 subunit alpha)
- CNGB1 (cyclic nucleotide gated channel subunit beta 1)
- RHO (rhodopsin)
- HHIP (hedgehog interacting protein)
- GPR88 (G protein-coupled receptor 88)
- EHD3 (EH domain containing 3)
- ROM1 (retinal outer segment membrane protein 1)
- RAB8A (RAB8A, member RAS oncogene family)
- TMEM67 (transmembrane protein 67)
- ANK3 (ankyrin 3)
- MCHR1 (melanin concentrating hormone receptor 1)
- GUCY2D (guanylate cyclase 2D, retinal)
- PTCH2 (patched 2)
- MXRA8 (matrix remodeling associated 8)
- PKD1L1 (polycystin 1 like 1, transient receptor potential channel interacting)
- DRD1 (dopamine receptor D1)
- EHD1 (EH domain containing 1)
- MC4R (melanocortin 4 receptor)
- TMEM17 (transmembrane protein 17)
- NAPEPLD (N-acyl phosphatidylethanolamine phospholipase D)
- FFAR4 (free fatty acid receptor 4)
- CNGA3 (cyclic nucleotide gated channel subunit alpha 3)
- BBS1 (Bardet-Biedl syndrome 1)
- TAS2R46 (taste 2 receptor member 46)
- ADCY3 (adenylate cyclase 3)
- PKD2 (polycystin 2, transient receptor potential cation channel)
- TZMP1 (transition zone microprotein 1)
- DRD5 (dopamine receptor D5)
- BBS4 (Bardet-Biedl syndrome 4)
- GUCA1ANB-GUCA1A (GUCA1ANB-GUCA1A readthrough)
- PDE6B (phosphodiesterase 6B)
- TCTN3 (tectonic family member 3)
- CDHR1 (cadherin related family member 1)
- DRD2 (dopamine receptor D2)
- OPN1MW2 (opsin 1, medium wave sensitive 2)
- PDE6G (phosphodiesterase 6G)
- RGS9BP (regulator of G protein signaling 9 binding protein)
- PDE6H (phosphodiesterase 6H)
- PKD1 (polycystin 1, transient receptor potential channel interacting)
- IQCE (IQ motif containing E)
- SHANK2 (SH3 and multiple ankyrin repeat domains 2)
- SEPTIN2 (septin 2)
- UMOD (uromodulin)
- BBS5 (Bardet-Biedl syndrome 5)
- SHANK3 (SH3 and multiple ankyrin repeat domains 3)
- GPI (glucose-6-phosphate isomerase)
- TTC8 (tetratricopeptide repeat domain 8)
- PTCH1 (patched 1)
- PKD2L1 (polycystin 2 like 1, transient receptor potential cation channel)
- GPR45 (G protein-coupled receptor 45)
- BBS2 (Bardet-Biedl syndrome 2)
- TSPEAR (thrombospondin type laminin G domain and EAR repeats)
- GPR161 (G protein-coupled receptor 161)
- GNAT2 (G protein subunit alpha transducin 2)
- PHLPP2 (PH domain and leucine rich repeat protein phosphatase 2)
- TAS2R43 (taste 2 receptor member 43)
- TCTN2 (tectonic family member 2)
- PRCD (photoreceptor disc component)
- ARL13B (ARF like GTPase 13B)
- GPR37L1 (G protein-coupled receptor 37 like 1)
- EVC (EvC ciliary complex subunit 1)
- GUCA1B (guanylate cyclase activator 1B)
- BRWD1 (bromodomain and WD repeat domain containing 1)
- CNGA2 (cyclic nucleotide gated channel subunit alpha 2)
- TXNDC15 (thioredoxin domain containing 15)
- SNAP29 (synaptosome associated protein 29)
- SMO (smoothened, frizzled class receptor)
- CYS1 (cystin 1)
- CASK (calcium/calmodulin dependent serine protein kinase)
- TAS2R4 (taste 2 receptor member 4)
- BBIP1 (BBSome interacting protein 1)
- DHRS3 (dehydrogenase/reductase 3)
- SSTR3 (somatostatin receptor 3)
- CD24 (CD24 molecule)
- GNAT1 (G protein subunit alpha transducin 1)
- SLC24A2 (solute carrier family 24 member 2)
- ARL13A (ARF like GTPase 13A)
- PROM1 (prominin 1)
- MOSMO (modulator of smoothened)
- OPN1MW (opsin 1, medium wave sensitive)
- CLTB (clathrin light chain B)
- BBS7 (Bardet-Biedl syndrome 7)
- PDE6A (phosphodiesterase 6A)
- GUCA1C (guanylate cyclase activator 1C)
- MICALL1 (MICAL like 1)
- TMEM231 (transmembrane protein 231)
- EVC2 (EvC ciliary complex subunit 2)
- PDE6C (phosphodiesterase 6C)
- EFCAB7 (EF-hand calcium binding domain 7)
- CNGA4 (cyclic nucleotide gated channel subunit alpha 4)
- GUCY2F (guanylate cyclase 2F, retinal)
- OPN1LW (opsin 1, long wave sensitive)
- CNGB3 (cyclic nucleotide gated channel subunit beta 3)
- CNGA1 (cyclic nucleotide gated channel subunit alpha 1)
- RGS9 (regulator of G protein signaling 9)
- GUCA1A (guanylate cyclase activator 1A)
- GRK2 (G protein-coupled receptor kinase 2)
- BBS9 (Bardet-Biedl syndrome 9)
